# positive regulation of extrinsic apoptotic signaling pathway (GO:2001238)

Organism: Homo sapiens
Source: miEAA, GO Annotations indirect mature

microRNAs (382):
hsa-let-7b-5p, hsa-miR-1-3p, hsa-miR-100-5p, hsa-miR-103a-3p, hsa-miR-106a-5p, hsa-miR-106b-5p, hsa-miR-107, hsa-miR-1200, hsa-miR-1225-3p, hsa-miR-1229-5p, hsa-miR-1233-3p, hsa-miR-1236-3p, hsa-miR-1238-3p, hsa-miR-124-3p, hsa-miR-1245b-5p, hsa-miR-1251-3p, hsa-miR-1253, hsa-miR-125b-5p, hsa-miR-126-5p, hsa-miR-1261, hsa-miR-1273h-5p, hsa-miR-128-3p, hsa-miR-1287-3p, hsa-miR-129-1-3p, hsa-miR-129-2-3p,
hsa-miR-129-5p, hsa-miR-1297, hsa-miR-1299, hsa-miR-1301-5p, hsa-miR-1304-5p, hsa-miR-1306-5p, hsa-miR-130a-3p, hsa-miR-130b-3p, hsa-miR-1321, hsa-miR-134-5p, hsa-miR-137-3p, hsa-miR-141-5p, hsa-miR-142-3p, hsa-miR-143-3p, hsa-miR-1468-3p, hsa-miR-146a-5p, hsa-miR-148b-3p, hsa-miR-149-3p, hsa-miR-149-5p, hsa-miR-151a-5p, hsa-miR-151b, hsa-miR-155-5p, hsa-miR-15a-5p, hsa-miR-15b-5p, hsa-miR-16-2-3p,
hsa-miR-16-5p, hsa-miR-17-3p, hsa-miR-17-5p, hsa-miR-181b-5p, hsa-miR-182-5p, hsa-miR-1827, hsa-miR-187-3p, hsa-miR-188-3p, hsa-miR-1910-3p, hsa-miR-1911-3p, hsa-miR-1915-3p, hsa-miR-192-5p, hsa-miR-193b-3p, hsa-miR-193b-5p, hsa-miR-194-5p, hsa-miR-195-3p, hsa-miR-195-5p, hsa-miR-197-3p, hsa-miR-197-5p, hsa-miR-1976, hsa-miR-199a-5p, hsa-miR-19a-3p, hsa-miR-19b-3p, hsa-miR-200b-3p, hsa-miR-200c-3p,
hsa-miR-203a-3p, hsa-miR-203a-5p, hsa-miR-204-5p, hsa-miR-208a-5p, hsa-miR-208b-5p, hsa-miR-20a-3p, hsa-miR-20a-5p, hsa-miR-20b-5p, hsa-miR-21-5p, hsa-miR-211-3p, hsa-miR-211-5p, hsa-miR-2114-3p, hsa-miR-215-5p, hsa-miR-218-5p, hsa-miR-219b-3p, hsa-miR-221-3p, hsa-miR-222-3p, hsa-miR-224-5p, hsa-miR-2276-5p, hsa-miR-24-3p, hsa-miR-2467-5p, hsa-miR-25-3p, hsa-miR-2681-5p, hsa-miR-2682-3p, hsa-miR-26a-5p,
hsa-miR-26b-5p, hsa-miR-27a-3p, hsa-miR-27b-3p, hsa-miR-298, hsa-miR-302a-3p, hsa-miR-302b-3p, hsa-miR-302c-3p, hsa-miR-302d-3p, hsa-miR-302e, hsa-miR-302f, hsa-miR-30b-3p, hsa-miR-30c-1-3p, hsa-miR-30c-2-3p, hsa-miR-3120-3p, hsa-miR-3122, hsa-miR-3132, hsa-miR-3133, hsa-miR-3135b, hsa-miR-3140-3p, hsa-miR-3140-5p, hsa-miR-3142, hsa-miR-3152-5p, hsa-miR-3156-3p, hsa-miR-3160-3p, hsa-miR-3163,
hsa-miR-3188, hsa-miR-3199, hsa-miR-3201, hsa-miR-320a-3p, hsa-miR-329-3p, hsa-miR-335-3p, hsa-miR-335-5p, hsa-miR-338-5p, hsa-miR-33a-5p, hsa-miR-340-5p, hsa-miR-345-3p, hsa-miR-34a-5p, hsa-miR-34b-5p, hsa-miR-34c-5p, hsa-miR-3609, hsa-miR-3612, hsa-miR-362-3p, hsa-miR-362-5p, hsa-miR-3652, hsa-miR-365a-5p, hsa-miR-365b-5p, hsa-miR-3667-3p, hsa-miR-3680-3p, hsa-miR-3685, hsa-miR-3686,
hsa-miR-3689a-3p, hsa-miR-3689b-3p, hsa-miR-3689c, hsa-miR-369-3p, hsa-miR-3690, hsa-miR-371a-5p, hsa-miR-372-3p, hsa-miR-373-3p, hsa-miR-375-3p, hsa-miR-378a-3p, hsa-miR-378a-5p, hsa-miR-378j, hsa-miR-383-3p, hsa-miR-384, hsa-miR-3913-5p, hsa-miR-3922-5p, hsa-miR-3925-5p, hsa-miR-3941, hsa-miR-3973, hsa-miR-3975, hsa-miR-423-3p, hsa-miR-424-5p, hsa-miR-4254, hsa-miR-4256, hsa-miR-4270,
hsa-miR-4277, hsa-miR-4279, hsa-miR-429, hsa-miR-4301, hsa-miR-4307, hsa-miR-4311, hsa-miR-4430, hsa-miR-4433b-5p, hsa-miR-4441, hsa-miR-4455, hsa-miR-4463, hsa-miR-4465, hsa-miR-4468, hsa-miR-4469, hsa-miR-4487, hsa-miR-449b-3p, hsa-miR-450a-1-3p, hsa-miR-450b-5p, hsa-miR-4514, hsa-miR-4517, hsa-miR-4519, hsa-miR-452-5p, hsa-miR-4528, hsa-miR-4530, hsa-miR-4533,
hsa-miR-454-5p, hsa-miR-455-3p, hsa-miR-4645-5p, hsa-miR-4646-3p, hsa-miR-4668-5p, hsa-miR-4673, hsa-miR-4687-5p, hsa-miR-4691-5p, hsa-miR-4692, hsa-miR-4695-5p, hsa-miR-4698, hsa-miR-4717-5p, hsa-miR-4722-5p, hsa-miR-4728-5p, hsa-miR-4738-3p, hsa-miR-4739, hsa-miR-4743-5p, hsa-miR-4747-5p, hsa-miR-4750-3p, hsa-miR-4751, hsa-miR-4753-5p, hsa-miR-4755-5p, hsa-miR-4756-5p, hsa-miR-4757-5p, hsa-miR-4766-5p,
hsa-miR-4768-5p, hsa-miR-4773, hsa-miR-4782-5p, hsa-miR-4786-3p, hsa-miR-4786-5p, hsa-miR-4789-5p, hsa-miR-4791, hsa-miR-4793-3p, hsa-miR-4796-3p, hsa-miR-4799-5p, hsa-miR-484, hsa-miR-485-5p, hsa-miR-492, hsa-miR-495-5p, hsa-miR-497-5p, hsa-miR-5004-3p, hsa-miR-5006-3p, hsa-miR-5008-5p, hsa-miR-500a-3p, hsa-miR-500a-5p, hsa-miR-5011-5p, hsa-miR-502-5p, hsa-miR-505-5p, hsa-miR-507, hsa-miR-5088-3p,
hsa-miR-513c-5p, hsa-miR-514b-5p, hsa-miR-516b-5p, hsa-miR-518a-5p, hsa-miR-5193, hsa-miR-5196-5p, hsa-miR-519a-3p, hsa-miR-519b-3p, hsa-miR-519c-3p, hsa-miR-519d-3p, hsa-miR-520a-3p, hsa-miR-520b-3p, hsa-miR-520c-3p, hsa-miR-520d-3p, hsa-miR-520e-3p, hsa-miR-520f-5p, hsa-miR-520g-3p, hsa-miR-520h, hsa-miR-526b-3p, hsa-miR-527, hsa-miR-548ah-5p, hsa-miR-548aw, hsa-miR-548e-5p, hsa-miR-548p, hsa-miR-556-5p,
hsa-miR-557, hsa-miR-5571-3p, hsa-miR-558, hsa-miR-5580-3p, hsa-miR-561-5p, hsa-miR-562, hsa-miR-5692a, hsa-miR-5692b, hsa-miR-5692c, hsa-miR-5694, hsa-miR-5697, hsa-miR-5706, hsa-miR-574-5p, hsa-miR-580-3p, hsa-miR-584-3p, hsa-miR-595, hsa-miR-603, hsa-miR-605-5p, hsa-miR-6081, hsa-miR-6165, hsa-miR-623, hsa-miR-625-3p, hsa-miR-627-3p, hsa-miR-636, hsa-miR-642a-5p,
hsa-miR-648, hsa-miR-6499-3p, hsa-miR-650, hsa-miR-6502-3p, hsa-miR-6502-5p, hsa-miR-6511a-5p, hsa-miR-6512-5p, hsa-miR-6513-5p, hsa-miR-6515-3p, hsa-miR-6516-5p, hsa-miR-658, hsa-miR-659-5p, hsa-miR-660-3p, hsa-miR-668-3p, hsa-miR-670-3p, hsa-miR-6740-3p, hsa-miR-6744-3p, hsa-miR-6749-3p, hsa-miR-6753-5p, hsa-miR-6754-5p, hsa-miR-676-5p, hsa-miR-6764-5p, hsa-miR-6765-5p, hsa-miR-6779-3p, hsa-miR-6779-5p,
hsa-miR-6780a-5p, hsa-miR-6780b-3p, hsa-miR-6781-3p, hsa-miR-6785-5p, hsa-miR-6788-5p, hsa-miR-6792-3p, hsa-miR-6799-5p, hsa-miR-6807-5p, hsa-miR-6817-3p, hsa-miR-6819-3p, hsa-miR-6823-3p, hsa-miR-6832-3p, hsa-miR-6833-3p, hsa-miR-6836-3p, hsa-miR-6838-5p, hsa-miR-6839-5p, hsa-miR-6840-3p, hsa-miR-6845-3p, hsa-miR-6851-3p, hsa-miR-6861-5p, hsa-miR-6871-5p, hsa-miR-6873-3p, hsa-miR-6877-3p, hsa-miR-6883-3p, hsa-miR-6883-5p,
hsa-miR-6884-5p, hsa-miR-6886-3p, hsa-miR-6890-3p, hsa-miR-6892-3p, hsa-miR-6894-5p, hsa-miR-7-5p, hsa-miR-7106-5p, hsa-miR-7110-3p, hsa-miR-7154-3p, hsa-miR-765, hsa-miR-766-5p, hsa-miR-7703, hsa-miR-7846-3p, hsa-miR-7975, hsa-miR-7976, hsa-miR-8052, hsa-miR-8063, hsa-miR-8084, hsa-miR-8485, hsa-miR-873-5p, hsa-miR-877-3p, hsa-miR-887-5p, hsa-miR-892b, hsa-miR-922, hsa-miR-92a-1-5p,
hsa-miR-92a-3p, hsa-miR-93-5p, hsa-miR-942-5p, hsa-miR-944, hsa-miR-9500, hsa-miR-96-3p, hsa-miR-98-5p
